# CLEC17A

Organism: Homo sapiens
Source: miEAA, miRTarBase mature

microRNAs (55):
hsa-miR-4770, hsa-miR-6884-5p, hsa-miR-4529-5p, hsa-miR-30c-2-3p, hsa-miR-6894-5p, hsa-miR-3913-5p, hsa-miR-383-3p, hsa-miR-512-5p, hsa-miR-510-5p, hsa-miR-1273h-5p, hsa-miR-4478, hsa-miR-6088, hsa-miR-143-3p, hsa-miR-208b-5p, hsa-miR-30c-1-3p, hsa-miR-6780a-5p, hsa-miR-6883-5p, hsa-miR-4695-5p, hsa-miR-607, hsa-miR-3140-3p, hsa-miR-6773-3p, hsa-miR-3122, hsa-miR-6740-5p, hsa-miR-208a-5p, hsa-miR-887-5p,
hsa-miR-6765-3p, hsa-miR-3689b-3p, hsa-miR-4728-5p, hsa-miR-1255b-2-3p, hsa-miR-6785-5p, hsa-miR-4433a-3p, hsa-miR-7106-5p, hsa-miR-3622a-3p, hsa-miR-6513-5p, hsa-miR-6799-5p, hsa-miR-3929, hsa-miR-3689c, hsa-miR-6879-3p, hsa-miR-3622b-3p, hsa-miR-4768-3p, hsa-miR-485-5p, hsa-miR-6788-5p, hsa-miR-6779-5p, hsa-miR-149-3p, hsa-miR-6884-3p, hsa-miR-330-3p, hsa-miR-3689a-3p, hsa-miR-665, hsa-miR-30b-3p, hsa-miR-6871-5p,
hsa-miR-4708-5p, hsa-miR-450a-1-3p, hsa-miR-15a-3p, hsa-miR-3664-3p, hsa-miR-197-3p
